CDP metabolic process
Candida dubliniensis CD36, Gene Ontology annotations

The chemical reactions and pathways involving CDP, cytidine (5'-)diphosphate.

Identifier: GO:0046704
Synonyms: CDP metabolism
Parent terms: is a pyrimidine ribonucleoside diphosphate metabolic process; is a pyrimidine ribonucleotide metabolic process
Aspect: biological process
Evidence codes: IEA electronic annotation

Genes annotated directly (2):
- RNR21 (ribonucleotide-diphosphate reductase subunit): acts upstream of or within, IEA
- RNR1 (ribonucleotide-diphosphate reductase subunit): acts upstream of or within, IEA
